axon extension
Homo sapiens, Harmonizome dataset GO Biological Process Annotations 2023

Long distance growth of a single axon process involved in cellular development. (Gene Ontology, GO_0048675)

Link: http://amigo.geneontology.org/amigo/term/GO_0048675
Set type: biological process
Association: gene-biological process associations from curated gene annotations
Measurement: association by literature curation

Genes (24):
ALCAM, AUTS2, C9orf72, CDK5, CYFIP1, HSP90AA1, HSP90AB1, MAP1B, NELL1, NELL2, NLGN3, PPP3CB, SEMA3A, SEMA3F, SEMA5A, SEMA5B, SLC9A6, SLIT1, SLIT2, SPG11, SSNA1, ULK1, ULK2, USP9X
